Saccharolobus solfataricus 98/2: curated Gene Ontology annotations
Source: UniProt-GOA
Evidence codes: IDA direct assay; IPI physical interaction; ISS sequence or structural similarity

3'-5' DNA helicase activity (molecular function, GO:0043138)
- hel308 (ATP-dependent DNA helicase Hel308): enables, IDA PMID:18056710

alpha-1,4-glucosidase activity (molecular function, GO:0004558)
- malA (Alpha-glucosidase): enables, ISS

identical protein binding (molecular function, GO:0042802)
- Ssol_0413 (SHSP domain-containing protein): enables, IPI with UniProtKB:D0KNS6 PMID:26439766

extracellular region (cellular component, GO:0005576)
- malA: located in, ISS
